progesterone-receptor positive breast cancer
Homo sapiens, Harmonizome dataset DISEASES Text-mining Gene-Disease Association Evidence Scores

Set type: disease
Association: gene-disease associations from automated text-mining of biomedical literature
Measurement: association by text-mining

Genes (15):
ESR1, PGR, NCR1, ERBB2, CYP2D7, CYP2D6, GRM1, PPIG, MSN, LAMP1, KLRK1, MPIG6B, SULT2A1, ESR2, CASP9
